Relations of Homo sapiens APLF in curated interaction databases, through Pathway Commons

APLF interacts with APP (BioGRID) [PMID 21832049]; CETN2 (IntAct/BioGRID) [PMID 26186194, 28514442, 33961781]; CHD1L (IntAct/BioGRID) [PMID 19661379, 23926104, 26186194, 28514442, 33961781]; CST1 (IntAct/BioGRID) [PMID 28514442]; CST4 (IntAct/BioGRID) [PMID 26186194, 28514442, 33961781]; FBXO25 (BioGRID) [PMID 23940030]; FZR1 (BioGRID) [PMID 33306668]; GMCL1 (IntAct/BioGRID) [PMID 25416956]; H2AC11 (IntAct/BioGRID) [PMID 26186194, 28514442, 33961781]; H2AC13 (IntAct/BioGRID) [PMID 26186194, 28514442, 33961781]; H2AC15 (IntAct/BioGRID) [PMID 26186194, 28514442, 33961781]; H2AC16 (IntAct/BioGRID) [PMID 26186194, 28514442, 33961781]; H2AC17 (IntAct/BioGRID) [PMID 26186194, 28514442, 33961781]; H2AC18 (BioGRID) [PMID 33961781]; H2AC19 (BioGRID) [PMID 33961781]; H2AC20 (BioGRID) [PMID 27067600, 33961781]; H2AC21 (IntAct/BioGRID) [PMID 26186194, 28514442]; H2AC4 (BioGRID) [PMID 33961781]; H2AC8 (BioGRID) [PMID 33961781]; H2BC1 (IntAct/BioGRID) [PMID 26186194, 28514442, 33961781]; H2BC11 (BioGRID) [PMID 26186194]; H3-4 (BioGRID) [PMID 21211722, 27067600]; H3-7 (IntAct/BioGRID) [PMID 26186194, 28514442, 33961781]; H3C1 (BioGRID) [PMID 33961781]; H3C10 (BioGRID) [PMID 33961781].
APLF interacts with H3C11 (BioGRID) [PMID 33961781]; H3C12 (BioGRID) [PMID 33961781]; H3C2 (BioGRID) [PMID 33961781]; H3C3 (BioGRID) [PMID 33961781]; H3C4 (BioGRID) [PMID 33961781]; H3C6 (BioGRID) [PMID 33961781]; H3C7 (BioGRID) [PMID 33961781]; H3C8 (BioGRID) [PMID 33961781]; HLTF (IntAct/BioGRID) [PMID 26186194, 28514442, 33961781]; IRX5 (HPRD) [PMID 17396150]; LIG3 (IntAct/BioGRID) [PMID 17396150, 26186194, 28514442, 33961781]; LIG4 (IntAct/BioGRID/HPRD) [PMID 17396150, 23178593, 26186194, 28514442, 33961781]; MACROH2A1 (IntAct/BioGRID) [PMID 26186194, 27067600, 28514442, 33961781]; MACROH2A2 (IntAct/BioGRID) [PMID 26186194, 28514442, 33961781]; MSH3 (IntAct/BioGRID) [PMID 28514442, 33961781]; PARP1 (IntAct/DIP/BioGRID) [PMID 17396150, 18172500, 20098424, 26186194, 27067600, 28514442 and 1 more]; PARP2 (IntAct/BioGRID) [PMID 21812934, 26186194, 28514442, 33961781]; POLB (IntAct/BioGRID) [PMID 26186194, 28514442, 33961781]; PRKDC (IntAct) [PMID 17396150]; RECQL (IntAct) [PMID 17396150]; RPA1 (IntAct) [PMID 17396150]; RPS3A (IntAct) [PMID 17396150]; SSRP1 (IntAct/BioGRID) [PMID 26186194, 28514442, 33961781]; SUPT16H (IntAct/BioGRID) [PMID 26186194, 28514442, 33961781]; TDP1 (IntAct/BioGRID) [PMID 26186194, 28514442, 33961781].
APLF interacts with TOP1 (IntAct/BioGRID) [PMID 17396150, 26186194]; XPC (IntAct/BioGRID) [PMID 26186194, 28514442, 33961781]; XRCC1 (IntAct/BioGRID/HPRD) [PMID 17353262, 17396150, 23178593, 26186194, 27067600, 28514442 and 1 more]; XRCC4 (IntAct/BioGRID/HPRD) [PMID 17353262, 17396150, 23178593, 26186194, 28514442, 33961781]; XRCC5 (IntAct/DIP/BioGRID) [PMID 17396150, 20098424, 23178593, 26186194, 28514442, 33961781]; XRCC6 (IntAct/BioGRID) [PMID 17396150, 23178593, 26186194, 27067600, 28514442, 33961781]; YBX1 (IntAct) [PMID 22118625]; ZG16B (IntAct/BioGRID) [PMID 26186194, 28514442, 33961781].
APLF is in a complex with APTX (IntAct) [PMID 14681455, 21652643, 33087283, 34339737]; LIG3 (IntAct) [PMID 14681455, 21652643, 33087283, 34339737]; PNKP (IntAct) [PMID 14681455, 21652643, 33087283, 34339737]; POLB (IntAct) [PMID 14681455, 21652643, 33087283, 34339737]; TDP1 (IntAct) [PMID 14681455, 21652643, 33087283, 34339737]; XRCC1 (IntAct) [PMID 14681455, 21652643, 33087283, 34339737].